GO term: mitochondrial translational termination
Species: Danio rerio
Database: Gene Ontology annotations
Description: The process resulting in the release of a polypeptide chain from the ribosome in a mitochondrion, usually in response to a termination codon (note that mitochondria use variants of the universal genetic code that differ between different taxa).
Identifier: GO:0070126
Synonyms: mitochondrial translation termination
Parent terms: is a translational termination; part of mitochondrial translation
Aspect: biological process
Evidence codes: IBA biological aspect of ancestor; IEA electronic annotation

Genes annotated directly (2):
- mrpl58 (mitochondrial ribosomal protein L58): involved in, IBA
- mtrf1l (mitochondrial translational release factor 1-like): involved in, IBA; IEA
